90S preribosome (GO:0030686)
Mus musculus, miEAA, GO Annotations indirect mature

microRNAs (15):
mmu-miR-1192 mmu-miR-139-5p mmu-miR-1953 mmu-miR-3082-5p mmu-miR-3100-5p mmu-miR-450b-3p mmu-miR-466f-3p mmu-miR-466g mmu-miR-466q mmu-miR-467f mmu-miR-495-3p mmu-miR-5135 mmu-miR-665-3p mmu-miR-669c-3p mmu-miR-6908-3p
